Transcription factor: ZNF174 (zinc finger protein 174)
Species: Homo sapiens
Database: ChEA3 tissue library, retina
Content: genes co-expressed with the factor in samples of this tissue

Co-expressed genes (300):
TUBG2, PET117, SRP68, FASTKD5, CENPBD1P, TMEM186, CES2, RAB1A, ZSCAN32, SARAF, GPR107, DRG1, UBAP1, EMC7, PRNP, CFAP53, TVP23C-CDRT4, NAA20, METTL23, SUMO3, RSAD1, KIAA1191, PSMD10, SPCS2P4, LYRM1,
ARL1, SELENOS, GORASP2, EID2, C18ORF21, ZRSR2, RPL36AL, KRT10-AS1, EIF1, TRAPPC2B, PEX19, SEPHS2, TMEM230, MTM1, RPL23AP97, GPS2, UBQLN2, N4BP1, SUPT5H, SELENOF, HSF4, ZNF263, SRPRA, MBTPS2, LCMT1,
AMZ2, VTI1B, PIM2, RNF185, ZNF784, PBDC1, CFAP126, MRFAP1, KSR1, HADHB, ZNF57, ARL2BP, PSMF1, POLR2C, STK24P1, FUNDC1, COX10, PEX12, RDH11, VEGFA, RP11-697E2.6, GZF1, CTB-50E14.5, RANGRF, RP13-33H18.1,
CMTM4, DEXI, NMT1, RP11-111K18.1, TRAPPC3, NBDY, PARL, ZNF416, FAF2, CILP2, ZNF274, PSAP, NEDD4L, RP11-505K9.4, GID8, ANG, SMIM10L2B, CIAO2B, RPL23AP1, SNHG32, EOLA1, NTN5, SPIRE1, ZNF319, PSMC5,
RPL7P1, LPIN2, GGA3, MIOXP1, GOT2, RPL3P2, TIMM22, AMZ2P1, DNAJB9, RP11-345J13.1, SAP18, PAQR6, SRR, ARMC10P1, SNU13, SNX11, YTHDF1, GOT2P3, COMMD3-BMI1, NEDD8-MDP1, TCEAL9, PARK7, ARFGAP3, ATG4A, APP,
NDUFAF1, OSBPL1A, CTD-3214H19.4, LRRC46, DAZAP2, UQCRC2, RP11-665C16.9, AC104843.3, AC005251.3, SNAPC5, CIAPIN1, ATP6V1E1, NUBP1, VCF1, CTD-2073O6.1, RP11-64B16.2, GUCY2EP, ATP6AP1, BFAR, MEF2A, SUCLG1, MRPL39, CTNNBL1, NOAZFP, RP11-413E6.11,
TMED10, GMPR2, HNRNPUL2-BSCL2, FTH1P7, COPRS, LYRM9, EEF1A1P1, EIF4A2P3, SF3B2, SRP14, AC015688.3, SMG8, DDIT3, NENF, ERLEC1, CCPG1, TMEM11, SNRPFP1, RTF2, MORF4L2, MRPL10, FIZ1, RPL24P2, TNK1, AC104534.3,
KIF3B, ST20-MTHFS, IMPACT, SEC23B, MED29, MTCP1, RNF113A, ANKMY2, SEC63, RP11-159J3.1, RP1-241P17.4, BEX2, TCEA1P2, EIF4BP7, UNC50, TRIP4, MORN4, EOLA2, GDE1, RPL23AP49, GLOD4, ATP6AP2, ABI1, ZCCHC3, ADPRM,
CDPF1, RUNDC1, APLN, FGF11, MIF4GD, KRT10, TSG101, PAF1, TMEM203, AC069368.3, SYVN1, PHKA2, ARFIP2, SNX12, SLC7A6OS, USP27X, RP11-34P1.2, PDZD11, PI4KB, TM2D2, NOL3, RAB7A, GOLPH3L, XXBAC-B444P24.10, DDX28,
ZFAND5, VDAC2, RNF167, TMEM268, ZNF222, UQCRB, SYS1, HAX1, OCIAD1, ZNF18, ACOT8, AC007325.3, AC023491.1, RP11-61N20.3, PEX5, CNGB3, RP11-10G12.1, HSFX1, RNF181, UCP1, CDC26, HSPE1P3, SEC24C, OGFOD1, BECN1,
RPL7P10, C19orf44, SLC39A6, RP4-734P14.4, LGMNP1, ZFYVE19, TMEM87A, STK24, GOLGA7, VPS25, CTC-338M12.13, ADRA2B, AC010412.1, AC022405.1, DMRTC1B, SPATA2, EIF1B, NKRF, TCEAL4, RP11-903H12.5, UBC, CTD-2574D22.6, PIP4K2C, CREB3, FAHD2CP,
AP000275.65, BET1L, MIEN1, RHCE, SOD1, ST13P6, NDUFAB1, AIFM1, CYB5R1, AFG3L2, NSFL1C, RP11-796G6.1, SLC25A42, TMEM167B, PRELID1P1, ZBTB4, DNAJC25, S100A5, OS9, SLC6A8, SAT2, MRPL27, COPZ1, DYNLRB1, ATF4
